Organism: Homo sapiens
Source: Human Phenotype Ontology gene annotations

Genes with this phenotype in their diseases (29):
- FOXP2 (forkhead box P2): childhood apraxia of speech (OMIM:602081)
- SMC1A (structural maintenance of chromosomes 1A): Semilobar holoprosencephaly (ORPHA:220386, frequent)
- FGF8 (fibroblast growth factor 8): Semilobar holoprosencephaly (ORPHA:220386, frequent); Midline interhemispheric variant of holoprosencephaly (ORPHA:93926, frequent); Lobar holoprosencephaly (ORPHA:93924, occasional); 1 more
- DLL1 (delta like canonical Notch ligand 1): Semilobar holoprosencephaly (ORPHA:220386, frequent); Midline interhemispheric variant of holoprosencephaly (ORPHA:93926, frequent); Lobar holoprosencephaly (ORPHA:93924, occasional); 1 more
- PI4KA (phosphatidylinositol 4-kinase alpha): Bilateral perisylvian polymicrogyria (ORPHA:98889, occasional)
- VPS11 (VPS11 core subunit of CORVET and HOPS complexes): VPS11-related autosomal recessive hypomyelinating leukodystrophy (ORPHA:466934, frequent)
- TGIF1 (TGFB induced factor homeobox 1): Semilobar holoprosencephaly (ORPHA:220386, frequent); Midline interhemispheric variant of holoprosencephaly (ORPHA:93926, frequent); Lobar holoprosencephaly (ORPHA:93924, occasional); 1 more
- NODAL (nodal growth differentiation factor): Semilobar holoprosencephaly (ORPHA:220386, frequent); Midline interhemispheric variant of holoprosencephaly (ORPHA:93926, frequent); Lobar holoprosencephaly (ORPHA:93924, occasional); 1 more
- FOXH1 (forkhead box H1): Semilobar holoprosencephaly (ORPHA:220386, frequent); Midline interhemispheric variant of holoprosencephaly (ORPHA:93926, frequent); Lobar holoprosencephaly (ORPHA:93924, occasional); 1 more
- PTCH1 (patched 1): Semilobar holoprosencephaly (ORPHA:220386, frequent); Midline interhemispheric variant of holoprosencephaly (ORPHA:93926, frequent); Lobar holoprosencephaly (ORPHA:93924, occasional); 1 more
- PLCH1 (phospholipase C eta 1): Alobar holoprosencephaly (ORPHA:93925, frequent)
- SRPX2 (sushi repeat containing protein X-linked 2): Bilateral perisylvian polymicrogyria (ORPHA:98889, occasional)
- TUBB2B (tubulin beta 2B class IIb): Polymicrogyria due to TUBB2B mutation (ORPHA:300573, occasional)
- STIL (STIL centriolar assembly protein): Semilobar holoprosencephaly (ORPHA:220386, frequent); Midline interhemispheric variant of holoprosencephaly (ORPHA:93926, frequent); Lobar holoprosencephaly (ORPHA:93924, occasional); 1 more
- SIX3 (SIX homeobox 3): Semilobar holoprosencephaly (ORPHA:220386, frequent); Midline interhemispheric variant of holoprosencephaly (ORPHA:93926, frequent); Lobar holoprosencephaly (ORPHA:93924, occasional); 1 more
- FOXP1 (forkhead box P1): FOXP1 Syndrome (ORPHA:391372, frequent)
- ADGRG1 (adhesion G protein-coupled receptor G1): Bilateral perisylvian polymicrogyria (ORPHA:98889, occasional)
- DDOST (dolichyl-diphosphooligosaccharide--protein glycosyltransferase non-catalytic subunit): DDOST-CDG (ORPHA:300536, very frequent)
- CRIPTO (cripto, EGF-CFC family member): Semilobar holoprosencephaly (ORPHA:220386, frequent); Midline interhemispheric variant of holoprosencephaly (ORPHA:93926, frequent); Lobar holoprosencephaly (ORPHA:93924, occasional); 1 more
- DISP1 (dispatched RND transporter family member 1): Semilobar holoprosencephaly (ORPHA:220386, frequent); Midline interhemispheric variant of holoprosencephaly (ORPHA:93926, frequent); Lobar holoprosencephaly (ORPHA:93924, occasional); 1 more
- FGFR1 (fibroblast growth factor receptor 1): Semilobar holoprosencephaly (ORPHA:220386, frequent); Lobar holoprosencephaly (ORPHA:93924, occasional)
- SHH (sonic hedgehog signaling molecule): Semilobar holoprosencephaly (ORPHA:220386, frequent); Midline interhemispheric variant of holoprosencephaly (ORPHA:93926, frequent); Lobar holoprosencephaly (ORPHA:93924, occasional); 1 more
- STAG2 (STAG2 cohesin complex component): Semilobar holoprosencephaly (ORPHA:220386, frequent); Alobar holoprosencephaly (ORPHA:93925, frequent)
- GAS1 (growth arrest specific 1): Semilobar holoprosencephaly (ORPHA:220386, frequent); Midline interhemispheric variant of holoprosencephaly (ORPHA:93926, frequent); Lobar holoprosencephaly (ORPHA:93924, occasional); 1 more
- GLI2 (GLI family zinc finger 2): Semilobar holoprosencephaly (ORPHA:220386, frequent); Midline interhemispheric variant of holoprosencephaly (ORPHA:93926, frequent); Lobar holoprosencephaly (ORPHA:93924, occasional); 1 more
- ZIC2 (Zic family zinc finger 2): Semilobar holoprosencephaly (ORPHA:220386, frequent); Midline interhemispheric variant of holoprosencephaly (ORPHA:93926, frequent); Lobar holoprosencephaly (ORPHA:93924, occasional); 1 more
- CLTC (clathrin heavy chain): intellectual developmental disorder, autosomal dominant 56 (OMIM:617854, 2/12)
- CDON (cell adhesion associated, oncogene regulated): Semilobar holoprosencephaly (ORPHA:220386, frequent); Midline interhemispheric variant of holoprosencephaly (ORPHA:93926, frequent); Lobar holoprosencephaly (ORPHA:93924, occasional); 1 more
- NOS3 (nitric oxide synthase 3): Moyamoya Disease 8 (OMIM:621469, 1/1)

Phenotype: Oromotor apraxia
Oral-motor apraxia is the inability to volitionally sequence oral movements of the speech structure for nonspeech tasks in the absence of neuromuscular deficits such as paralysis or muscle weakness. Oral-motor apraxia is diagnosed when, despite intact sensory motor function an individual is unable to use these effector systems under voluntary control.
Identifier: HP:0007301
Synonyms: Oral-motor apraxia
Parent terms: is a Apraxia
